Transcription factor: DPF1 (double PHD fingers 1)
Species: Homo sapiens
Database: TransmiR v3, ChIP-seq

Level 2: binding at a promoter supported by high-throughput data (1):
- hsa-mir-4485
